# CGP 37157

Organism: Homo sapiens
Source: Probes & Drugs

Targets (4):
- ATP2A1 (ATPase sarcoplasmic/endoplasmic reticulum Ca2+ transporting 1): biochemical pActivity 5.18
- CACNA1C (calcium voltage-gated channel subunit alpha1 C): cellular pActivity 6.57
- MAPT (microtubule associated protein tau): biochemical pActivity 6.1
- SLC8B1 (solute carrier family 8 member B1): inhibitor; biochemical pActivity 5.8
